Organism: Canis lupus familiaris
Source: Gene Ontology annotations
Aspect: cellular component
Evidence codes: IBA biological aspect of ancestor; IEA electronic annotation

Genes annotated directly (3):
- MAD2L2 (mitotic arrest deficient 2 like 2): part of, IBA; IEA
- POLD3: part of, IEA
- REV3L: part of, IEA; IBA

GO term: zeta DNA polymerase complex
A heterodimeric DNA polymerase complex that catalyzes error-prone DNA synthesis in contexts such as translesion synthesis and double-stranded break repair. First characterized in Saccharomyces, in which the subunits are Rev3p and Rev7p; a third protein, Rev1p, is often associated with the polymerase dimer.
Identifier: GO:0016035
Parent terms: is a DNA polymerase complex
